Organism: Mus musculus
Source: CellMarker 2.0
Tissue: Skin
Condition: Melanoma

Marker genes (6):
- Ms4a7 (membrane-spanning 4-domains, subfamily A, member 7): experiment (PMID 33653716)
- Apoe (apolipoprotein E): experiment (PMID 33653716)
- Mrc1 (mannose receptor, C type 1): reported as CD206; experiment (PMID 32194854)
- Cxcl14 (C-X-C motif chemokine ligand 14): experiment (PMID 33653716)
- Cd72 (CD72 antigen): experiment (PMID 33653716)
- Trem2 (triggering receptor expressed on myeloid cells 2): experiment (PMID 33653716)

Cell type: M2 macrophage, Skin, Melanoma
Cell Ontology: CL:0000890
Papers: Targeting CAMKII to reprogram tumor-associated macrophages and inhibit tumor cells for cancer immunotherapy with an injectable hybrid peptide hydrogel. Theranostics 2020 (PMID 32194854) | Targeted Therapy Given after Anti-PD-1 Leads to Prolonged Responses in Mouse Melanoma Models through Sustained Antitumor Immunity. Cancer immunology research 2021 (PMID 33653716)
